Regulator: Whsc1 (nuclear receptor binding SET domain protein 2)
Species: Mus musculus
Database: RegNetwork

Targets (14):
- Foxp3 (forkhead box P3)
- Hdac1 (histone deacetylase 1)
- Hnrnpu (heterogeneous nuclear ribonucleoprotein U)
- Nanog (Nanog homeobox)
- Ogt (O-linked N-acetylglucosamine (GlcNAc) transferase (UDP-N-acetylglucosamine:polypeptide-N-acetylglucosaminyl transferase))
- Plod1 (procollagen-lysine, 2-oxoglutarate 5-dioxygenase 1)
- Plod2 (procollagen lysine, 2-oxoglutarate 5-dioxygenase 2)
- Plod3 (procollagen-lysine, 2-oxoglutarate 5-dioxygenase 3)
- Polr2a (polymerase (RNA) II (DNA directed) polypeptide A)
- Raver1 (ribonucleoprotein, PTB-binding 1)
- Sall1 (spalt like transcription factor 1)
- Sall4 (spalt like transcription factor 4)
- Sf1 (splicing factor 1)
- Smarca4 (SWI/SNF related, matrix associated, actin dependent regulator of chromatin, subfamily a, member 4)
